phosphatase activator activity
Dictyostelium discoideum, Gene Ontology annotations

Binds to and increases the activity of a phosphatase.

Identifier: GO:0019211
Parent terms: is a enzyme activator activity; is a phosphatase regulator activity
Child terms with annotated genes: protein phosphatase activator activity (6)
Aspect: molecular function
Evidence codes: IEA electronic annotation

Genes annotated directly (2):
- DDB_G0279655 (hypothetical protein): enables, IEA
- ppp2r4 (phosphotyrosyl phosphatase activator): enables, IEA

Further genes annotated to more specific terms (4):
carD, DDB_G0285919, psrA, smkA
